Misc_401, allen brain
Homo sapiens, Human Reference Atlas ASCT+B tables

Located in: gray matter of forebrain
Organ: allen brain
References: Siletti, Kimberly et al. 2022. "Transcriptomic diversity of cell types across the adult human brain." bioRxiv. https://doi.org/10.1101/2022.10.12.511898; https://doi.org/10.1101/2022.10.12.511898

Gene markers (3):
- CCBE1 (collagen and calcium binding EGF domains 1)
- NR2F2-AS1 (NR2F2 antisense RNA 1)
- SOX11 (SRY-box transcription factor 11)
